ZNF438 (zinc finger protein 438)
Homo sapiens, ChEA3 tissue library, adipose

Content: genes co-expressed with the factor in samples of this tissue

Co-expressed genes (299):
RALGPS1, ZNF585A, CCDC146, NBPF12, GCNT2, DNAAF10, UBE2Q2P16, SPDYE6, ZNF391, UIMC1, ZNF14, RAG1, NXF3, RP11-69H7.2, DISC1, ZNF845, RBBP4P1, SIRPB2, TLR4, TMC1, MITD1, WFDC11, CTSV, MRPS31P5, GALNT11,
FAM86B3P, DGCR5, ARHGAP11B, BRD7, MROH8, KCTD6, RP11-212P7.1, ZNF432, KRT8P15, SHLD2P2, R3HCC1L, RP11-608O8.2, TTC13, TOX4P1, ENPP7P9, RP11-288G3.3, PARP11, RP5-837J1.1, GLRX3P2, ABHD17AP4, CTC-329H14.1, AC012512.1, RP11-134E15.2, CALM2P2, COQ7,
SOS2, AC004980.7, MANSC1, NLRP12, RP11-490H24.5, MRRF, TMC2, RP11-889L3.1, SPATA31C1, MOV10L1, OTOGL, TCAP, MED23, RSU1P1, RP11-226E21.4, UBE2HP1, GUSBP1, CATSPERH, BLOC1S5, DNAJB5P1, ZNF813, SPAG17, RP11-468E2.2, SNHG33, NR3C2,
CRTC3, CTD-3092A11.1, SP6, SLC35D4, ZNF28, GRK4, TSSK6, ZNF551, PLCL2, BSN, RP11-411B6.6, DUSP28, ESYT3, CD38, FAM199X, LIMD1, LAT, EPHA1, ZNF234, BCS1L, FAM204A, CST7, DDI2, RAC1P2, ZNF77,
PCDH19, SRRD, AMIGO1, NPIPA7, C2orf68, ZNF689, F11R, SYT2, NEU3, C2orf42, PDZK1IP1, CNTRL, ZNF788P, SANBR, ZNF721, TINF2, POLB, ZNF507, CLK3, PHAF1, LSM5, TLR3, PM20D2, CHD7, DNAJB12,
USP15, SUPT16HP1, WDR35, RBSN, L3MBTL3, ZNF202, RAD51D, DIAPH2, ACTR5, HOXA3, STARD5, GTF2H5, GPN2, FAM229B, ABHD11, SPIDR, CGAS, TMEM273, CSPG4P12, TMEM216, NEDD4L, TRAPPC8, HSD3BP5, ATOSA, TTC4,
MNAT1, STXBP3, MUTYH, RWDD2A, ANKRD42, ZNF226, VTI1A, ARHGAP18, STK3, GID4, STAMBP, LRIG2, CDKN2AIP, CD300A, GPATCH11, AP3S2, ZNF324, ZXDC, CELF2, TAF11, RBMS2, ZNF653, CRLF3, TERF1, SEMA6A,
TBC1D20, L3HYPDH, EPS15, INTS6L, NMRK1, RMND5B, FZD3, MAP7D3, ZNF248, ICE2, ZNF252P, ANKRD44, HEMGN, CRYL1, FAM220A, DNM1P46, ZNF8, DTX1, TRPC1, TANGO2, QTMAN, CCN3, RINT1, FOXN3, ATP7A,
NSUN4, PLA2G4E, SNRK, KNOP1, EHHADH, PDE8A, MID1, PHKB, CEP295, TMEM130, CREBRF, ZNF521, MAP3K1, AHI1, WWP1, ZNF654, GLUD2, SH3D19, EIF4ENIF1, FNTB, TTBK2, TPRG1, TBC1D31, FAM13A, LILRB2,
FBXO25, CIRSR, SLC7A4, FLVCR1, RERG, MYSM1, ST7, VPS54, SAMD8, TRAPPC2, EIF4E3, FAM13B, PEX1, ZC3H6, DMAC2L, VRK2, SETMAR, RP11-33B1.1, FPGT-TNNI3K, FER, CEP68, NR2C2, DDHD1, CLIC6, MRS2,
ZNF528, CAPN7, RFX7, LMBR1, PRICKLE2, PALM2AKAP2, DIS3L, SUDS3, PHLPP2, PCF11, CCDC91, SH3GLB1, PIGL, CFAP70, NHSL1, THSD7A, PPM1B, CDC73, CFAP44, DGLUCY, MAP4K3, TENM1, TCERG1, IHO1, IL16,
WHAMMP3, ITGA2B, RP11-111M22.2, RP11-1023L17.1, ZNF280D, SESTD1, AOC4P, PGR, HES4, MPEG1, DET1, COPG2, CECR7, FMO2, NFX1, CCDC93, DNAJC18, POLR1HASP, ZBTB25, NDC80, OGFRL1, ERG, TMEM62, USP3
